AEBP1 (AE binding protein 1)
Homo sapiens, ChEA3 tissue library, cervix

Content: genes co-expressed with the factor in samples of this tissue

Co-expressed genes (300):
THBS2, COL6A2, COL6A1, ISLR, MFGE8, COL6A3, EMILIN1, BGN, MDK, ADAM33, C1QTNF5, SERPING1, COL1A1, CPXM1, COL14A1, SPON2, XG, SELENOP, THY1, EFEMP2, PTGDR, MXRA8, C1R, RNF144A, PCDHGB2,
SULF1, OLFML3, TENM4, LUM, SFRP1, STON1, HEPH, SERPINF1, DCN, MMP2, METTL24, SGIP1, CTSO, LAYN, PCDHGA12, GNA14, PCDHGB7, TRIB2, NDN, KCND2, PAMR1, CTSK, PLPP4, CLIP2, BRINP1,
PCDHB5, GPNMB, CDO1, C1S, RSPO1, DOK5, PKIG, CYP7B1, KANK2, NIPAL2, PCDHA6, ACSS3, SNAP91, CTHRC1, NLGN1, FAP, PCDHGA3, WNT2, TMEM200A, CORO2B, PCDHGB4, TMEM204, TCEAL7, ADAMTS7, MAP1A,
COL1A2, FNDC4, FMOD, TMEM132D, PDZRN3, MAF, PNMA8B, HOXD12, MTCL3, HYDIN2, TMEM35A, TIMP2, VAT1L, SPHKAP, MGP, CCDC178, RBM24, MAGEL2, PTN, TAGLN, ST8SIA2, LRCH2, LRFN5, MFAP4, FAM162B,
KIAA1755, ABCA6, RP11-798K23.5, CNRIP1, PBXIP1, CCL11, RP11-703I16.3, CEMIP, NR2F2, PCDHGA11, TMEM215, COL24A1, CYBRD1, ZNF502, COL8A2, AKAP19, ANGPTL2, CYS1, LL0XNC01-240C2.1, KCNK2, DPP4, C14orf132, RAB9B, LOC100421166, LRRN1,
PRRX1, ZNF454, TSPAN9, PCDHB3, PTGFR, TCEAL2, AMOT, STMN2, FRZB, RXFP1, CDH11, POSTN, TMEM252, TPST1, PCDHA7, CLIP3, EDA2R, POMC, APPL2, LRRC17, HOXD13, RET, TCF4, MAGEH1, RBMXP4,
TMOD1, GSN, PCDHGA4, PLEKHA4, HSPB6, RND3, PCDHA3, H2BW2, PALLD, HFM1, NAP1L3, LTBP2, GPRASP2, ASTN1, GNG8, SNX9, NEFM, ESR1, RP11-578F21.10, TP53INP1, CNTNAP3P1, DCAF12L2, MOXD1, SLC7A8, CALD1,
TBC1D3E, ALDH1A2, MAGED4, PDGFRA, RP13-565O16.2, MAPK10, KRTAP1-5, TMSB15A, HPSE2, ECM1, HSPB2-C11orf52, SRPX2, WBP1L, EPS8, LRRN4CL, BCL2L10, DIXDC1, PDGFD, GTF2A1L, MAGED4B, PCDH18, GTF2IP4, VCAM1, PTGES3P1, CATSPERT,
IL33, MICAL1, NYNRIN, WT1, DDAH2, SLC40A1, RASL12, MYO1D, SLC2A10, LOXL1, VIM, CASP12, FIBIN, PURG, HSD17B14, CDH13, PKD2, NR0B1, MAP1B, MEGF10, PLXDC2, MAN1A1, ADGRL4, UBE2D3P3, ABCA9,
ADCY8, GRIA3, COL21A1, TNFSF12, ATP5PBP5, IL17RD, TMEFF1, GPC6, MIMS2, KDR, PROS1, ALDH1A1, MMP3, PRR16, PDGFRB, LPAR1, KIDINS220, EVA1B, DACT1, USP9YP21, PRSS35, HSPB2, ANPEP, SGCD, SPATA18,
ZNF521, DPYSL3, ZMAT4, GREM1, RSPO2, PCDHA8, PARVA, BEX4, ANK2, PCDHA2, ITM2C, TEK, F2R, PCDHGA2, CD248, PAM, ITM2B, C8orf48, COL16A1, TMEM150C, FAM131B, PCDHGB3, PDPN, NFATC4, GSC,
NPR2, FAM20A, SPOCK1, FGF7, APBB1, MAP6, LRIG1, GAS2, ARHGAP24, SCN5A, MITF, ZEB1, DNAI3, CLDN11, FOXO1, CXCL12, PCDHB7, NRP2, TSPYL5, TRPA1, LRRC66, XPNPEP2, CHRM2, FAM114A1, MYZAP
